type 2 diabetes mellitus (part 1 of 2)
Xenopus tropicalis, Alliance of Genome Resources disease annotations

A diabetes mellitus that is characterized by high blood sugar, insulin resistance, and relative lack of insulin.

Identifier: DOID:9352
Synonyms: adult-onset diabetes mellitus; diabetes mellitus, noninsulin-dependent, late-onset; Diabetes Mellitus, Type II; Diabetes mellitus with hyperinsulinemia; insulin-resistant diabetes mellitus; Ketosis-Resistant Diabetes Mellitus
Parent terms: is a diabetes mellitus
Child terms with annotated genes: lipoatrophic diabetes mellitus (1); diabetic angiopathy (202)
Evidence codes: IEA electronic annotation

Associated genes (473):
- klf11 (KLF transcription factor 11): implicated via orthology, IEA based on KLF11 (Hsa)
- kl (klotho): marker via orthology, IEA based on Kl (Rno)
- aldh2: implicated via orthology, IEA based on ALDH2 (Hsa)
- mhc1-uba6: implicated via orthology, IEA based on HFE (Hsa)
- ace: implicated via orthology, IEA based on ACE (Hsa)
- phox2a: implicated via orthology, IEA based on Phox2a (Mmu)
- prkcz: marker via orthology, IEA based on Prkcz (Rno)
- plat: marker via orthology, IEA based on PLAT (Hsa), Plat (Rno) | implicated via orthology, IEA based on PLAT (Hsa)
- mtor: implicated via orthology, IEA based on MTOR (Hsa) | marker via orthology, IEA based on Mtor (Rno)
- ogg1: marker via orthology, IEA based on OGG1 (Hsa)
- smc1a: marker via orthology, IEA based on Smc1a (Rno)
- f3: marker via orthology, IEA based on F3 (Hsa)
- bche: implicated via orthology, IEA based on BCHE (Hsa)
- ghrl: implicated via orthology, IEA based on GHRL (Hsa)
- axl: implicated via orthology, IEA based on AXL (Hsa)
- slc2a2 (solute carrier family 2 member 2): implicated via orthology, IEA based on SLC2A2 (Hsa), Slc2a2 (Mmu); IEA based on SLC2A2 (Hsa)
- pcsk2: implicated via orthology, IEA based on PCSK2 (Hsa)
- dpp4: implicated via orthology, IEA based on DPP4 (Hsa)
- pik3c2a: marker via orthology, IEA based on PIK3C2A (Hsa)
- mhc1-uba16.2: implicated via orthology, IEA based on HFE (Hsa)
- ednrb: implicated via orthology, IEA based on Ednrb (Rno)
- isl1: implicated via orthology, IEA based on ISL1 (Hsa), Isl1 (Mmu)
- pik3r1: marker via orthology, IEA based on Pik3r1 (Rno) | implicated via orthology, IEA based on PIK3R1 (Hsa)
- becn1: marker via orthology, IEA based on Becn1 (Rno)
- sod1: marker via orthology, IEA based on SOD1 (Hsa)
- kcnq1: implicated via orthology, IEA based on KCNQ1 (Hsa)
- syt11: marker via orthology, IEA based on SYT11 (Hsa)
- cdkal1: implicated via orthology, IEA based on CDKAL1 (Hsa), Cdkal1 (Mmu)
- slc2a1: implicated via orthology, IEA based on SLC2A1 (Hsa)
- foxc2: implicated via orthology, IEA based on FOXC2 (Hsa)
- lepr: implicated via orthology, IEA based on LEPR (Hsa), Lepr (Mmu), Lepr (Rno); IEA based on LEPR (Hsa)
- drd2: implicated via orthology, IEA based on DRD2 (Hsa)
- gh2: marker via orthology, IEA based on Gh1 (Rno)
- glis1: implicated via orthology, IEA based on lmd (Dme)
- kdr: marker via orthology, IEA based on KDR (Hsa)
- ctsb: marker via orthology, IEA based on CTSB (Hsa)
- crhr1.2: marker via orthology, IEA based on Crhr1 (Rno)
- LOC100497748: marker via orthology, IEA based on THBD (Hsa), Thbd (Rno); IEA based on THBD (Hsa)
- ar: implicated via orthology, IEA based on Ar (Mmu)
- map1lc3a: marker via orthology, IEA based on Map1lc3a (Rno)
- btc (betacellulin): implicated via orthology, IEA based on BTC (Hsa)
- mlxipl: marker via orthology, IEA based on Mlxipl (Rno)
- hmox1: implicated via orthology, IEA based on HMOX1 (Hsa) | marker via orthology, IEA based on Hmox1 (Rno)
- star (steroidogenic acute regulatory protein): marker via orthology, IEA based on Star (Rno)
- stat3.2: implicated via orthology, IEA based on STAT3 (Hsa)
- snap25: implicated via orthology, IEA based on Snap25 (Mmu)
- abcg2: marker via orthology, IEA based on Abcg2 (Rno)
- vwf: marker via orthology, IEA based on VWF (Hsa)
- inppl1a: implicated via orthology, IEA based on INPPL1 (Hsa)
- adrb2: implicated via orthology, IEA based on ADRB2 (Hsa)
- hkdc1: implicated via orthology, IEA based on HK2 (Hsa)
- ins: marker via orthology, IEA based on INS (Hsa) | implicated via orthology, IEA based on INS (Hsa), Ins2 (Mmu)
- fgg: marker via orthology, IEA based on FGG (Hsa)
- hspa4: marker via orthology, IEA based on HSPA4 (Hsa)
- atp2a1: marker via orthology, IEA based on Atp2a1 (Rno)
- sdc2: marker via orthology, IEA based on SDC2 (Hsa)
- cpb2: marker via orthology, IEA based on CPB2 (Hsa)
- LOC100494903: marker via orthology, IEA based on ICAM1 (Hsa), Icam1 (Rno)
- sgcg: implicated via orthology, IEA based on SGCG (Hsa)
- calm2: marker via orthology, IEA based on Calm1 (Rno)
- gcgr: implicated via orthology, IEA based on GCGR (Hsa)
- avp: marker via orthology, IEA based on Avp (Rno)
- serpinc1: marker via orthology, IEA based on SERPINC1 (Hsa)
- mhc1-uba7.3: implicated via orthology, IEA based on HFE (Hsa)
- bglap: marker via orthology, IEA based on BGLAP (Hsa)
- acp1 (acid phosphatase 1): implicated via orthology, IEA based on ACP1 (Hsa)
- tnfrsf1a: marker via orthology, IEA based on Tnfrsf1a (Rno)
- hspa1b: implicated via orthology, IEA based on HSPA1B (Hsa)
- pcsk1 (proprotein convertase subtilisin/kexin type 1): marker via orthology, IEA based on Pcsk1 (Rno) | implicated via orthology, IEA based on PCSK1 (Hsa), Pcsk1 (Rno)
- ggt1: marker via orthology, IEA based on GGT1 (Hsa)
- glis3: implicated via orthology, IEA based on lmd (Dme)
- aff2: implicated via orthology, IEA based on lilli (Dme)
- apom: implicated via orthology, IEA based on APOM (Hsa)
- ppp1ca: implicated via orthology, IEA based on Pp1-87B (Dme)
- capn10: implicated via orthology, IEA based on CAPN10 (Hsa), Capn10 (Rno)
- mhc1-uba7.2: implicated via orthology, IEA based on HFE (Hsa)
- ogt: implicated via orthology, IEA based on ogt-1 (Cel)
- nr1d1: marker via orthology, IEA based on Nr1d1 (Rno)
- pon2: implicated via orthology, IEA based on PON1 (Hsa); IEA based on PON1 (Hsa), PON2 (Hsa) | marker via orthology, IEA based on PON1 (Hsa)
- cd40lg: marker via orthology, IEA based on CD40LG (Hsa)
- apoa1: marker via orthology, IEA based on APOA1 (Hsa)
- fabp2: implicated via orthology, IEA based on FABP2 (Hsa)
- gal.2: marker via orthology, IEA based on GAL (Hsa)
- ahsg: marker via orthology, IEA based on AHSG (Hsa) | implicated via orthology, IEA based on AHSG (Hsa)
- thbd: marker via orthology, IEA based on THBD (Hsa), Thbd (Rno); IEA based on THBD (Hsa)
- stx1a: marker via orthology, IEA based on STX1A (Hsa)
- rbfox2: marker via orthology, IEA based on RBFOX2 (Hsa)
- pparg: implicated via orthology, IEA based on PPARG (Hsa)
- dio2: implicated via orthology, IEA based on DIO2 (Hsa)
- syt4: marker via orthology, IEA based on SYT4 (Hsa)
- faslg (Fas ligand): implicated via orthology, IEA based on FASLG (Hsa)
- prkci: implicated via orthology, IEA based on Prkci (Mmu)
- pappa: marker via orthology, IEA based on PAPPA (Hsa)
- nr3c1: implicated via orthology, IEA based on Nr3c1 (Rno)
- asl: marker via orthology, IEA based on ASL (Hsa)
- adamts8: implicated via orthology, IEA based on gon-1 (Cel)
- frzb: marker via orthology, IEA based on FRZB (Hsa)
- ada.2: marker via orthology, IEA based on ADA (Hsa)
- adamts4: implicated via orthology, IEA based on gon-1 (Cel)
- f2: marker via orthology, IEA based on F2 (Hsa)
- sirt1: implicated via orthology, IEA based on Sirt1 (Dme), Sirt1 (Rno)
- ada: marker via orthology, IEA based on ADA (Hsa)
- cyp2h2: marker via orthology, IEA based on Cyp2c6 (Rno)
- LOC100498318 (cystatin-like): marker via orthology, IEA based on CST3 (Hsa)
- abcc2: marker via orthology, IEA based on Abcc2 (Rno)
- b2m: marker via orthology, IEA based on B2M (Hsa)
- selp: marker via orthology, IEA based on SELP (Hsa)
- apln: marker via orthology, IEA based on APLN (Hsa)
- mhc1-uba4: implicated via orthology, IEA based on HFE (Hsa)
- pck1: implicated via orthology, IEA based on PCK1 (Hsa), Pck1 (Rno)
- mfn2: marker via orthology, IEA based on MFN2 (Hsa)
- aanat: implicated via orthology, IEA based on Aanat (Rno)
- uts2: marker via orthology, IEA based on UTS2 (Hsa) | implicated via orthology, IEA based on UTS2 (Hsa)
- hsd17b3: marker via orthology, IEA based on Hsd17b3 (Rno)
- mhc1-uba14: implicated via orthology, IEA based on HFE (Hsa)
- ctf1: implicated via orthology, IEA based on Ctf1 (Mmu)
- cxcl9: marker via orthology, IEA based on CXCL10 (Hsa)
- mthfr: implicated via orthology, IEA based on MTHFR (Hsa)
- hnf4a: marker via orthology, IEA based on Hnf4a (Rno) | implicated via orthology, IEA based on HNF4A (Hsa)
- neurog3: implicated via orthology, IEA based on NEUROG3 (Hsa)
- adamts5: implicated via orthology, IEA based on gon-1 (Cel)
- atp2a2: marker via orthology, IEA based on Atp2a2 (Rno)
- kcnj2: implicated via orthology, IEA based on KCNJ2 (Hsa)
- trpc1: marker via orthology, IEA based on Trpc1 (Rno)
- nos3: marker via orthology, IEA based on Nos3 (Rno)
- LOC100490385: implicated via orthology, IEA based on GSTP1 (Hsa)
- hsd11b1: marker via orthology, IEA based on Hsd11b1 (Rno) | implicated via orthology, IEA based on HSD11B1 (Hsa)
- agrp: implicated via orthology, IEA based on AGRP (Hsa) | marker via orthology, IEA based on Agrp (Rno)
- ppard: implicated via orthology, IEA based on PPARD (Hsa), Ppard (Mmu)
- mhc1-uca: implicated via orthology, IEA based on HFE (Hsa)
- gip: implicated via orthology, IEA based on GIP (Hsa), Gip (Rno)
- gck (glucokinase (hexokinase 4)): implicated via orthology, IEA based on GCK (Hsa), Gck (Mmu), Gck (Rno)
- mhc1-uba13.2: implicated via orthology, IEA based on HFE (Hsa)
- tram1: implicated via orthology, IEA based on LAG1 (Sce)
- smad4: marker via orthology, IEA based on Smad4 (Rno)
- LOC116408818: implicated via orthology, IEA based on PTH (Hsa)
- bcl11a: implicated via orthology, IEA based on Cph (Dme)
- nr2f1: implicated via orthology, IEA based on svp (Dme)
- gfpt1: marker via orthology, IEA based on GFPT1 (Hsa)
- itga2 (integrin subunit alpha 2): implicated via orthology, IEA based on ITGA2 (Hsa)
- il6: implicated via orthology, IEA based on IL6 (Hsa) | marker via orthology, IEA based on IL6 (Hsa), Il6 (Rno)
- pax6: marker via orthology, IEA based on Pax6 (Rno)
- LOC101735171: implicated via orthology, IEA based on HBB (Hsa), Hbb-b1 (Rno)
- nfe2l2: marker via orthology, IEA based on Nfe2l2 (Rno)
- ucp1: implicated via orthology, IEA based on UCP1 (Hsa)
- cat.3: marker via orthology, IEA based on CAT (Hsa)
- akr1b1: implicated via orthology, IEA based on AKR1B1 (Hsa)
- XB5857568: marker via orthology, IEA based on APOA1 (Hsa)
- scn1b: marker via orthology, IEA based on Scn1b (Rno)
- slc9a1: marker via orthology, IEA based on Slc9a1 (Rno)
- fbn1: marker via orthology, IEA based on Fbn1 (Rno)
- socs3: marker via orthology, IEA based on SOCS3 (Hsa), Socs3 (Rno)
- cd36l: implicated via orthology, IEA based on CD36 (Hsa) | marker via orthology, IEA based on CD36 (Hsa), Cd36 (Rno)
- gstm1: implicated via orthology, IEA based on GSTM1 (Hsa)
- cyb5r4: implicated via orthology, IEA based on CYB5R4 (Hsa), Cyb5r4 (Mmu)
- foxm1: implicated via orthology, IEA based on Foxm1 (Mmu)
- cdk4: implicated via orthology, IEA based on CDK4 (Hsa)
- pln (phospholamban): marker via orthology, IEA based on Pln (Rno)
- hmgcr: implicated via orthology, IEA based on HMGCR (Hsa), Hmgcr (Rno)
- parl: marker via orthology, IEA based on PARL (Hsa) | implicated via orthology, IEA based on PARL (Hsa)
- cel.2: implicated via orthology, IEA based on CEL (Hsa)
- aldob: implicated via orthology, IEA based on ALDOB (Hsa), Aldob (Rno) | marker via orthology, IEA based on Aldob (Rno)
- LOC116412419: marker via orthology, IEA based on PLAUR (Hsa)
- rbp4: marker via orthology, IEA based on RBP4 (Hsa), Rbp4 (Rno); IEA based on RBP4 (Hsa) | implicated via orthology, IEA based on RBP4 (Hsa)
- sorbs1: implicated via orthology, IEA based on SORBS1 (Hsa)
- cers3: implicated via orthology, IEA based on LAG1 (Sce)
- LOC100488960: implicated via orthology, IEA based on MT2A (Hsa)
- LOC100485927 (toll-like receptor 2 type-2): marker via orthology, IEA based on Tlr2 (Rno)
- sdhb: implicated via orthology, IEA based on Sdhb (Mmu)
- lmna: implicated via orthology, IEA based on LMNA (Hsa)
- oxct1: marker via orthology, IEA based on Oxct1 (Rno)
- ncoa6: marker via orthology, IEA based on Ncoa6 (Rno)
- mhc1-uda: implicated via orthology, IEA based on HFE (Hsa)
- hbe1 (hemoglobin subunit epsilon 1): implicated via orthology, IEA based on HBB (Hsa)
- ptgds: marker via orthology, IEA based on LCN2 (Hsa), Ptgds (Rno)
- rps6kb1: implicated via orthology, IEA based on S6k (Dme)
- aff1: implicated via orthology, IEA based on lilli (Dme)
- dnm1l: marker via orthology, IEA based on Dnm1l (Rno)
- mapk8 (mitogen-activated protein kinase 8): implicated via orthology, IEA based on MAPK8 (Hsa), Mapk8 (Rno)
- ptgis: marker via orthology, IEA based on PTGIS (Hsa)
- arnt: marker via orthology, IEA based on ARNT (Hsa)
- gpd2: implicated via orthology, IEA based on GPD2 (Hsa)
- mhc1-uba13.3: implicated via orthology, IEA based on HFE (Hsa)
- adamts20: implicated via orthology, IEA based on gon-1 (Cel)
- bcl2: marker via orthology, IEA based on Bcl2 (Rno)
- cers1: implicated via orthology, IEA based on LAG1 (Sce)
- sell: marker via orthology, IEA based on SELP (Hsa)
- hif1a (hypoxia inducible factor 1 subunit alpha): implicated via orthology, IEA based on HIF1A (Hsa) | marker via orthology, IEA based on HIF1A (Hsa), Hif1a (Rno)
- fga: marker via orthology, IEA based on FGA (Hsa)
- nr1h2 (nuclear receptor subfamily 1 group H member 2): implicated via orthology, IEA based on NR1H2 (Hsa)
- gfpt2: implicated via orthology, IEA based on GFPT2 (Hsa)
- htr2c: implicated via orthology, IEA based on Htr2c (Mmu)
- pik3cb: marker via orthology, IEA based on PIK3CB (Hsa) | implicated via orthology, IEA based on Pi3K92E (Dme)
- ifng: implicated via orthology, IEA based on IFNG (Hsa)
- bscl2: implicated via orthology, IEA based on Bscl2 (Rno)
- mhc1-uba7.5: implicated via orthology, IEA based on HFE (Hsa)
- mhc1-uba16.3: implicated via orthology, IEA based on HFE (Hsa)
- cpe: implicated via orthology, IEA based on CPE (Hsa)
- apob (apolipoprotein B): marker via orthology, IEA based on APOB (Hsa)
- mif (macrophage migration inhibitory factor): marker via orthology, IEA based on Mif (Rno)
- xrcc1: implicated via orthology, IEA based on XRCC1 (Hsa)
- vegfa: marker via orthology, IEA based on VEGFA (Hsa)
- mhc1-uba13 (major histocompatibility complex, class 1, UB alpha chain, subfamily 13, member 1): implicated via orthology, IEA based on HFE (Hsa)
- sod2: implicated via orthology, IEA based on SOD2 (Hsa)
- mki67: marker via orthology, IEA based on Mki67 (Rno)
- adipor2: implicated via orthology, IEA based on ADIPOR2 (Hsa)
- trpa1: implicated via orthology, IEA based on Trpa1 (Rno)
- ikbkb: implicated via orthology, IEA based on IKBKB (Hsa)
- dcn: marker via orthology, IEA based on DCN (Hsa)
- il1b: marker via orthology, IEA based on IL1B (Hsa) | implicated via orthology, IEA based on IL1B (Hsa)
- serpine1: implicated via orthology, IEA based on SERPINE1 (Hsa), Serpine1 (Rno)
- LOC101731336: marker via orthology, IEA based on PLAUR (Hsa)
- igf2r: implicated via orthology, IEA based on IGF2R (Hsa)
- npy: implicated via orthology, IEA based on NPY (Hsa)
- sphk1: implicated via orthology, IEA based on SPHK1 (Hsa)
- mtr (5-methyltetrahydrofolate-homocysteine methyltransferase): marker via orthology, IEA based on Mtr (Rno) | implicated via orthology, IEA based on metr-1 (Cel)
- mr1l (major histocompatibility complex, class I-related like): implicated via orthology, IEA based on HFE (Hsa)
- madd: implicated via orthology, IEA based on Madd (Mmu)
- mapk8ip1: implicated via orthology, IEA based on MAPK8IP1 (Hsa)
- ugt1a1: marker via orthology, IEA based on Ugt1a1 (Rno), Ugt1a6a (Rno), Ugt1a7c (Rno)
- LOC116411652: marker via orthology, IEA based on Rarres2 (Rno)
- clps: implicated via orthology, IEA based on CLPS (Hsa)
- hbg2: implicated via orthology, IEA based on HBB (Hsa), Hbb-b1 (Rno)
- agt: marker via orthology, IEA based on AGT (Hsa)
- pik3c2g: implicated via orthology, IEA based on PIK3C2G (Hsa)
- arx: marker via orthology, IEA based on Arx (Rno)
- ets1: marker via orthology, IEA based on ETS1 (Hsa)
- gckr (glucokinase regulator): implicated via orthology, IEA based on GCKR (Hsa)
- adra2b: implicated via orthology, IEA based on ADRA2B (Hsa)
- ide: implicated via orthology, IEA based on IDE (Hsa), Ide (Rno)
- LOC101730710: implicated via orthology, IEA based on GSTP1 (Hsa)
- tlr2: marker via orthology, IEA based on Tlr2 (Rno)
- esrra (estrogen related receptor alpha): implicated via orthology, IEA based on ESRRA (Hsa)
- sirt3: marker via orthology, IEA based on SIRT3 (Hsa)
- mhc1-uba2.2: implicated via orthology, IEA based on HFE (Hsa)
- gpt: marker via orthology, IEA based on Gpt (Rno)
- rheb: implicated via orthology, IEA based on Rheb (Dme)
- gadd45gip1: implicated via orthology, IEA based on Gadd45gip1 (Mmu)
- pnpla3: implicated via orthology, IEA based on PNPLA3 (Hsa)
- cpt1a: marker via orthology, IEA based on Cpt1a (Rno)
- f7: implicated via orthology, IEA based on F7 (Hsa), F7 (Rno); IEA based on F7 (Hsa) | marker via orthology, IEA based on F7 (Hsa)
- foxa2: implicated via orthology, IEA based on FOXA2 (Hsa) | marker via orthology, IEA based on Foxa2 (Rno)
- apoe: marker via orthology, IEA based on APOE (Hsa)
- aff4: implicated via orthology, IEA based on lilli (Dme)
- nr2f5: implicated via orthology, IEA based on svp (Dme)
- enpp1 (ectonucleotide pyrophosphatase/phosphodiesterase 1): implicated via orthology, IEA based on ENPP1 (Hsa)
- nog: marker via orthology, IEA based on Nog (Rno)
- hsd11b2: marker via orthology, IEA based on HSD11B2 (Hsa)
- cartpt: marker via orthology, IEA based on CARTPT (Hsa), Cartpt (Rno)
- casp9: implicated via orthology, IEA based on CASP9 (Hsa)
- LOC100498625: implicated via orthology, IEA based on Acot2 (Rno)
- mhc1-uba7.6 (major histocompatibility complex, class 1, UB alpha chain, subfamily 7, member 6): implicated via orthology, IEA based on HFE (Hsa)
- atp5f1b: marker via orthology, IEA based on Atp5f1b (Rno)
- trpc6: marker via orthology, IEA based on Trpc6 (Rno)
- prkaa2: implicated via orthology, IEA based on PRKAA2 (Hsa)
- LOC101731406: marker via orthology, IEA based on PLAUR (Hsa)
- il10: marker via orthology, IEA based on IL10 (Hsa) | implicated via orthology, IEA based on IL10 (Hsa)
- sdf2l1: implicated via orthology, IEA based on Sdf2l1 (Rno)
- tmem18: implicated via orthology, IEA based on Tmem18 (Dme)
- nr2f2: implicated via orthology, IEA based on svp (Dme)
- zmpste24: implicated via orthology, IEA based on STE24 (Sce)
- rhebl1: implicated via orthology, IEA based on Rheb (Dme)
- gsk3b: marker via orthology, IEA based on Gsk3b (Rno)
- mmp9.2: marker via orthology, IEA based on MMP9 (Hsa), Mmp9 (Rno)
- adam17: implicated via orthology, IEA based on ADAM17 (Hsa)
- gja1 (gap junction protein alpha 1): marker via orthology, IEA based on Gja1 (Rno)
- mmp1: marker via orthology, IEA based on MMP1 (Hsa), Mmp1 (Rno)
- cadm2: implicated via orthology, IEA based on CADM2 (Hsa)
- ptgs2: marker via orthology, IEA based on Ptgs2 (Rno)
- parp1 (poly(ADP-ribose) polymerase 1): implicated via orthology, IEA based on parp-1 (Cel) | marker via orthology, IEA based on PARP1 (Hsa)
